GO term: estrogen 16-alpha-hydroxylase activity
Species: Homo sapiens
Database: Gene Ontology annotations
Description: Catalysis of the reaction: estrogen + reduced [NADPH--hemoprotein reductase] + O2 = 16-alpha-hydroxyestrogen + oxidized [NADPH--hemoprotein reductase] + H2O.
Identifier: GO:0101020
Synonyms: oestrogen 16-alpha-hydroxylase activity
Parent terms: is a steroid hydroxylase activity; is a oxidoreductase activity, acting on paired donors, with incorporation or reduction of molecular oxygen, reduced flavin or flavoprotein as one donor, and incorporation of one atom of oxygen
Aspect: molecular function
Evidence codes: EXP inferred from experiment; IBA biological aspect of ancestor; IDA direct assay; IEA electronic annotation

Genes annotated directly (8):
- CYP1A1 (cytochrome P450 family 1 subfamily A member 1): enables, IDA PMID:11555828; EXP PMID:12865317; IDA (has input estrone; part of lipid hydroxylation; part of steroid metabolic process; has input 17beta-estradiol; part of lipid hydroxylation) PMID:14559847; IEA
- CYP1A2 (cytochrome P450 family 1 subfamily A member 2): enables, IDA PMID:11555828
- CYP1B1 (cytochrome P450 family 1 subfamily B member 1): enables, IDA PMID:11555828
- CYP2C8 (cytochrome P450 family 2 subfamily C member 8): enables, IDA (has input estrone; part of lipid hydroxylation; part of steroid metabolic process; has input 17beta-estradiol; part of lipid hydroxylation) PMID:14559847; IEA
- CYP3A4 (cytochrome P450 family 3 subfamily A member 4): enables, IDA PMID:11555828; EXP PMID:12865317; IDA (has input estrone; part of lipid hydroxylation; part of steroid metabolic process; has input 17beta-estradiol; part of lipid hydroxylation) PMID:14559847; IBA; 1 more
- CYP3A43 (cytochrome P450 family 3 subfamily A member 43): enables, IBA
- CYP3A5 (cytochrome P450 family 3 subfamily A member 5): enables, IDA (has input estrone; part of lipid hydroxylation; part of steroid metabolic process; has input 17beta-estradiol; part of lipid hydroxylation) PMID:14559847; IBA; IEA
- CYP3A7 (cytochrome P450 family 3 subfamily A member 7): enables, EXP PMID:12865317; IDA (has input estrone; has output 16alpha-hydroxyestrone; part of lipid hydroxylation; part of steroid metabolic process) PMID:14559847; IBA; IEA
